nuclear type mitochondrial complex I deficiency 11
Xenopus tropicalis, Alliance of Genome Resources disease annotations

A nuclear type mitochondrial complex I deficiency that has material basis in homozygous or compound heterozygous mutation in the NDUFAF1 gene on chromosome 15q15.1.

Identifier: DOID:0112089
Synonyms: MC1DN11; NDUFAF1-related condition
Parent terms: is a autosomal recessive disease; is a nuclear type mitochondrial complex I deficiency
Evidence codes: IEA electronic annotation

Associated genes (1):
- ndufaf1 (NADH:ubiquinone oxidoreductase complex assembly factor 1): implicated via orthology, IEA based on NDUFAF1 (Hsa)
